Organism: Drosophila melanogaster
Source: FlyBase phenotype annotations (phenotypic class, or the anatomical structure affected)
Aspect: phenotypic class

Genes whose perturbation gives this phenotype (21):
- aurA (aurora A): aurA<8839> PMID:22215808
- Caf1-180 (Chromatin assembly factor 1, p180 subunit): Caf1-180<3> (larval stage) PMID:19066929
- Cbl (Cbl proto-oncogene): Cbl<F165> (adult stage, somatic clone) PMID:26482795; Cbl<F165> (third instar larval stage) PMID:26482795
- Cdc7 (Cdc7 kinase): Cdc7<G0148> (somatic clone) PMID:25451925
- Cks85A (Cyclin-dependent kinase subunit 85A): Cks85A<ex15> (third instar larval stage) PMID:21827746
- CycE (Cyclin E): CycE<01672> (oogenesis) PMID:8843202; CycE<hs.PO> (oogenesis) PMID:8843202
- E2f1 (E2F transcription factor 1): E2f1<rM729> PMID:7601349
- elg1 (enhanced level of genomic instability 1): elg1<MI08386> (adult stage) PMID:27198229
- Fmr1 (Fragile X messenger ribonucleoprotein 1): Fmr1<3> PMID:19306863; Fmr1<Δ50M> PMID:19306863
- gt (giant): gt<13z> PMID:4624778; gt<E6> PMID:4624778
- His1:CG33864 (histone H1): His1<HisGU.wt> PMID:25205668
- Kdm5 (Lysine demethylase 5): Kdm5<140> (third instar larval stage) PMID:31862793
- lncRNA:CR43356 (long non-coding RNA:CR43356): lncRNA:DREAMer<KO> (larval stage) PMID:39514671
- mi (minus): mi<ΔEY22> (somatic clone) PMID:19723762
- nclb (no child left behind): nclb<1> PMID:21752937; nclb<2> PMID:21752937
- PolE2 (DNA polymerase epsilon subunit 2): PolE2<LL07627> (third instar larval stage) PMID:24224125
- RecQ4 (RecQ4 helicase): RecQ4<14> (recessive) PMID:19572017
- Skp2 (S-phase kinase-associated protein 2): Skp2<ex9> (third instar larval stage) PMID:21827746
- Sse (Separase): Sse<dft> (larval stage) PMID:26778495
- ssp (sunspot): ssp<598> PMID:20430750
- wg (wingless): wg<UAS.cHa.Tag:HA> PMID:20430750

Phenotype: abnormal endomitotic cell cycle
Phenotype that is any abnormality in endomitotic cell cycle (GO:0007113). 'endomitotic cell cycle' is defined as: 'A mitotic cell cycle in which chromosomes are replicated and sister chromatids separate, but spindle formation, nuclear membrane breakdown and nuclear division do not occur, resulting in an increased number of chromosomes in the cell.'
Identifier: FBcv:0000672
Synonyms: endocycle defective; endomitotic cell cycle defective
Parent terms: is a abnormal mitotic cell cycle
